Organism: Homo sapiens
Source: Human Phenotype Ontology gene annotations

Genes with this phenotype in their diseases (1):
- MVK (mevalonate kinase): mevalonic aciduria (OMIM:610377)

Phenotype: Elevated urinary D-glyceric acid level
The amount of D-glyceric acid in the urine, normalized for urine concentration, is above the upper limit of normal.
Identifier: HP:6000606
Parent terms: is a Abnormal urine carboxylic acid level
